Dystonia Disorders
Homo sapiens, DisGeNET, curated associations

UMLS: C0393593
Class: Disease or Syndrome

Associated genes (7):
- TOR1A (torsin family 1 member A): score 0.40; CTD; 1 papers
- GNAL (G protein subunit alpha L): score 0.40; CTD; 1 papers
- PRKRA (protein activator of interferon induced protein kinase EIF2AK2): score 0.40; CTD; 1 papers
- KMT2B (lysine methyltransferase 2B): score 0.40; CTD; 0 papers
- THAP1 (THAP domain containing 1): score 0.40; CTD; 1 papers
- GLRA1 (glycine receptor alpha 1): score 0.30; CTD; 1 papers
- ALDH5A1 (aldehyde dehydrogenase 5 family member A1): score 0.30; CTD; 1 papers
